polynucleotide 5'-hydroxyl-kinase activity
Candida dubliniensis CD36, Gene Ontology annotations

Catalysis of the reaction: NTP + 5'-dephosphopolynucleotide = NDP + 5'-phosphopolynucleotide. The polynucleotide may be DNA or RNA.

Identifier: GO:0051731
Synonyms: 5'-dephosphopolynucleotide kinase activity; 5'-hydroxyl polynucleotide kinase activity; polynucleotide 5'-hydroxy-kinase activity; polynucleotide 5'-hydroxyl kinase (phosphorylating) activity
Parent terms: is a phosphotransferase activity, alcohol group as acceptor; is a nucleobase-containing compound kinase activity
Aspect: molecular function
Evidence codes: IEA electronic annotation

Genes annotated directly (1):
- CD36_83820 (cleavage polyadenylation factor subunit): enables, IEA
